# neurodevelopmental disorder with cataracts, poor growth, and dysmorphic facies

Organism: Caenorhabditis elegans
Source: Alliance of Genome Resources disease annotations
Evidence codes: IEA electronic annotation

A syndrome that is characterized by impaired intellectual development with absent language and short stature and that has material basis in homozygous mutation in the INTS1 gene on chromosome 7p22.

Associated genes (1):
- ints-1 (Integrator complex subunit 1 RPB2-binding domain-containing protein): implicated via orthology, IEA based on INTS1 (Hsa), ints1 (Dre)

Identifier: DOID:0070346
Synonyms: INTS1-RELATED CONDITION; NDCAGF
Parent terms: is a syndrome; is a cataract; is a Facies; is a Neurodevelopmental Disorders; is a Growth Disorders
